NR1H4 (nuclear receptor subfamily 1 group H member 4)
Homo sapiens, GTRD 20.06

Method: at least one ChIP-seq meta-cluster of the factor in the promoter, -1000 to +100 bp from the transcription start site

Bound genes (491):
NQO2-AS1, LTBP3, MFSD1, SLC43A3, RNF111, SLC27A3, SERPINC1, LOC780529, C3P1, FRMD6, CNPY1, CGNL1, LINC01864, SPATA1, TMEM63A, CAPN2, AC093732.2, AC073842.1, LOC124900322, EFHD1, RN7SL435P, AP000424.2, ENSG00000238085, MAPKAP1, ENSG00000251171,
CYP2E1, SH3YL1, DIXDC1, AC012615.5, SLC43A1, C2CD3, MASP1, LINC02363, SLC25A18, CYB5A, HDDC2, ENSG00000234076, TSSC4, CDC34, GCKR, ENSG00000242797, B9D1, TIE1, SMG1P7, ALDOC, ENSG00000218198, PHKA1, LEAP2, RBM23, GREB1L-DT,
ECH1, MPDZ, ICAM1, ZFP64, SLIT1, AL008635.1, SYBU, RNA5SP334, SUMF2, HSD17B3-AS1, SLC27A5, ABI2, CRIP2, ZSCAN5A-AS1, CHKA, ENSG00000253819, AC010205.1, BAZ1B, MGAT4B, CYP4F3, ENSG00000214900, ACIN1, ENSG00000234678, HPS1, CDC26,
FTCD, SH3D19, UBAC2, ARHGAP44, ENSG00000230647, C19orf12, LRIG2, FASN, ACY1, CYP2D6, NAT8, NFIC, SHTN1, AC087239.1, CIC, TCF7L2, SPIN1, ADSS1, ENSG00000197943, GUCD1, SLCO2B1, LOC124904242, KMT2A, RILP, AC026202.3,
SNX31, ENSG00000280138, ENSG00000267120, CPB2, PSENEN, TMPRSS6, AL807752.5, RUMY2, PLIN4, C3, C1QTNF6, PTMS, ENSG00000197099, ENSG00000249262, NDRG2, MROH7, STK40, ITSN2, MBD4, INHBE, ATG10, ERICH6, ENSG00000245750, NDUFAF3, TSG101,
TNS2, XRCC4, LGI4, SREBF2, ENSG00000279322, UBAC2-AS1, AQP7, IQGAP2, HORMAD2, GIT2, PRPF4, LTBP1, AC093904.1, CA5A, NBPF1, FLVCR2, ENSG00000273340, EPHA1, CDH23, U2SURP-AS1, COLCA1, TMED9, EFNA1, LRRFIP2, MLH3,
PITPNA, ENSG00000261215, TPPP2, EIF2B4, ENSG00000230438, ENSG00000225442, AGXT, ELFN1, EPDR1, ZMIZ2, ENSG00000267340, ELP2, AP001160.2, ENSG00000255400, CYFIP2, CAST, BICDL1, LNCATV, ENSG00000273154, LINC01978, PFKFB1, HRG, ENSG00000233038, PDIA5, MCC,
SLC10A1, ENSG00000205622, ELF3, AC079313.2, TDO2, AC005277.1, U7, UGT2B4, PLG, NTAN1, U2SURP, PROK1, NOS1AP, ZSCAN5A, PTP4A2, TBC1D17, EHD1, CCNL1, ITIH3, DALRD3, FAM149A, SLC16A1, SARDH, NT5DC3, TMEM8B,
LRIG2-DT, SUSD1, AC084871.1, RN7SKP8, IBTK, INS-IGF2, LPCAT3, ADH1A, PPAT, ZNF444, PECR, TM4SF4, ENSG00000224093, CHPT1, SERPINA1, GLS2, MIR100HG, SAA1, ENSG00000223117, ENSG00000261420, G6PC1, MASP2, ENSG00000235944, SRGAP2C, SNX3,
PLEC, POR, SREBF1, NFYC, TOM1, GPRC5C, MYO18A, FCAMR, PPARGC1A, TOP1MT, ZNF175, JUP, NTHL1, SDC1, SNCAIP-AS3, ACKR2, TPST2, CRKL, PTRH2, AC133552.5, LINC02015, TNIP1, ENSG00000254706, POU2AF3, ACTN1,
SELENOO, IFT140, TACC2, HINT2, SEC14L2, CAPN15, ENSG00000228620, NDST1, ETNK2, UBC, TUBE1, MAP3K8, SHPK, AP001652.1, SMG1P5, TCP1, NR0B2, SLC35E3, PTPA, ENSG00000226243, SELENBP1, DCAF11, HIRA, DDIT4, AC022784.6,
AC106028.2, SNAI3-AS1, TMEM220, CSAD, AJUBA, AC026461.3, ENSG00000270876, TGFBI, KNG1, APBB3, IFT122, GPLD1, ANG, GSAP, GCGR, MFSD2B, ENSG00000188223, MOV10L1, ENSG00000230953, ENSG00000273724, SLC35A4, CDK5RAP2, ENSG00000258086, TMBIM1, CPT2,
GLYCTK, DAPK2, ECHDC2, ITGB5, CES3, BRINP2, CPSF3, SLC51B, ENSG00000244541, FBXL19, ENSG00000237027, POLN, SERGEF, SPG21, DEAF1, LACTB2-AS1, AL513165.1, VKORC1, FLNA, ENSG00000273654, ADH1B, GGA1, CFDP1, TAF6L, DMGDH,
ENSG00000227543, UST, EXOC3L4, GLYATL1, TBC1D10B, LINC00574, CFB, AKT1S1, AL592146.1, SLC29A1, AC093159.1, APOL3, C8G, PIERCE2, LOC124901405, FNDC5, U2AF1L4, TRAM1, ENSG00000280160, TRIM4, BATF, ALG1L1P, TMBIM6, ARHGEF2-AS1, AC073283.2,
LINC01485, ENSG00000214289, NFKBIA, AL161668.4, TAT, LRRC49, ENSG00000272145, ENSG00000275944, ALDH3A2, TXNDC5, ENSG00000241146, UROC1, AOC4P, LINC02579, NRL, MT2A, MPST, PHYH, MAB21L3, PPME1, EIF1, PGCKA1, CA14, ZNF780B, ENSG00000250678,
C22orf39, KDM8, MNT, ENSG00000226419, CLMN, ENSG00000264630, ARNT, RGS3, FLNB, TTC7B, TAGLN2, NBR1, ZNF30, PTPRM, GREB1L, HBS1L, WSB2, CLPTM1L, ABCB11, ENSG00000263096, AMBP, HEG1, ENSG00000255236, SLC39A6, AC010333.3,
SNX17, MPRIP, AC005225.2, SPATA20, PLA2G6, HLA-F-AS1, ENSG00000259579, CYP3A43, SZT2-AS1, MTOR, ENSG00000280057, ENSG00000249673, CCPG1, PRODH2, ENSG00000259699, UGT2B10, NRP1, HPN, IFT70A, ENSG00000251685, MPC1, AADAT, RNASE4, ENSG00000235200, APOA2,
MRPL18, ZNHIT1, NDUFA6-DT, ATP6V0C, AL022328.1, CIBAR1, GCK, AGPS-DT, CELSR1, KLF13, MYL11, SMPD1, C1orf226, PPP2R1B, ARHGEF2, NQO2, DAPK1, HRCT1, NOTUM, TMEM250, PITPNM1, BLTP3B-DT, AGPAT3, HORMAD2-AS1, LOC730098,
ZNF512B, MLF2, PYROXD2, COL4A2, MVD, ITGB1BP1, LINC01639, AC025259.1, MGC12916, REXO4, BAD, AGT, ENSG00000238173, NABP1, ENSG00000262304, ENSG00000253666, CTNS, ALDH2, MIR6735, LNC-RHL1, TCAP, LINC00222, AC080013.5, PNPLA6, TNS1,
TCEA2, ASPDH, Z93930.3, DOCK6, MIR191, RBP4, HSD17B2, RTP3, IKBKG, HSPB1, LOC105371062, ENSG00000231113, CIBAR1-DT, FBXW5, AC023906.3, C1orf21
